Organism: Bos taurus
Source: Gene Ontology annotations
Aspect: biological process
Evidence codes: IEA electronic annotation

Genes annotated directly: involved in, IEA (4):
A0AAF6DM04, ETS1, HABP4, PML

GO term: PML body organization
A process that is carried out at the cellular level which results in the assembly, arrangement of constituent parts, or disassembly of PML bodies, a class of nuclear body; they react against SP100 auto-antibodies (PML = promyelocytic leukemia).
Identifier: GO:0030578
Synonyms: PML body organisation
Parent terms: is a nuclear body organization
